tetrahydrofolylpolyglutamate biosynthetic process
Xenopus tropicalis, Gene Ontology annotations

The chemical reactions and pathways resulting in the formation of tetrahydrofolylpolyglutamate, a folate derivative comprising tetrahydrofolate attached to a chain of glutamate residues.

Identifier: GO:0046901
Synonyms: tetrahydrofolate polyglutamylation; tetrahydrofolyl-[Glu](n) biosynthesis; tetrahydrofolyl-[Glu](n) biosynthetic process; tetrahydrofolylpolyglutamate anabolism; tetrahydrofolylpolyglutamate biosynthesis; tetrahydrofolylpolyglutamate formation
Parent terms: is a folic acid-containing compound biosynthetic process; is a tetrahydrofolylpolyglutamate metabolic process
Aspect: biological process
Evidence codes: IBA biological aspect of ancestor; IEA electronic annotation

Genes annotated directly (1):
- fpgs (folylpolyglutamate synthase): acts upstream of or within, IEA | involved in, IBA
